Organism: Homo sapiens
Source: Harmonizome dataset HMDB Metabolites of Enzymes
Set type: metabolite
Association: protein-metabolite associations by manual literature curation
Measurement: association by literature curation

Genes (8):
ACP6, AGK, ENPP6, LIPE, MGLL, MOGAT1, MOGAT2, MOGAT3

Gene set: MG(0:0/22:5(4Z,7Z,10Z,13Z,16Z)/0:0)
Link: http://www.hmdb.ca/metabolites/HMDB11555
